Organism: Homo sapiens
Source: Enrichr library Rummagene signatures
Set type: gene sets mined from supplementary tables of open-access papers
Resource: https://rummagene.com/

Labelled up (207):
CEP295, SCAP, ACADVL, ABAT, DDX5, ABCG1, APOL2, ATP2B1, RRN3, ATP1B1, PCOLCE2, BATF3, IQGAP2, FMNL2, MGLL, SPIDR, SCD, THBD, GCN1, AKR1C3, HEY1, GLS, OAS3, MAP3K8, SCARB1,
BCL2L11, DTX4, ACAA2, ZBTB10, UHRF2, GBP3, EZH2, LRIG1, AKR1C4, MAP3K7CL, DEGS1, IL2RA, PBX4, AKR1C1, INPP5F, IL15, FOXP1, ETFDH, EHF, TFB2M, ZDHHC3, CCL20, CYB5A, IFT57, CEBPD,
NSMCE4A, GBP2, CH25H, CD82, FAM234B, SLC37A1, PRMT6, POLR1B, APOL1, CCNJ, PHF20, UROS, MMD, GSDMD, OAS1, C1QC, ZNF398, IFNAR2, FAR2, CTSA, SLC1A2, B3GNT5, PHYH, PALM2AKAP2, RPLP0P6,
ARAP2, ARHGAP24, BCKDHA, DHCR24, SEPHS1, NUP214, PIM2, PRICKLE4, CFB, IL18, PEX19, BCAR3, SPN, RRP15, RNF144B, APOL6, SIPA1L2, TMEM97, RHOF, RCAN1, CAT, GNPNAT1, APOL4, CPT1B, ANAPC5,
NIBAN1, BCCIP, DENND1B, SEPTIN10, DUSP5, PPID, SLC35E3, MYCBP, COPS7B, CCDC18, ALOX15B, KDM4C, PLIN2, PLPP3, ITGB8, TRIM14, HADHB, CD86, CD52, SLC44A1, NUDCD1, STARD4, RPLP0, AK1, BTG1,
GGA2, FCER2, ECH1, RIPK2, C1QB, APOL3, FAIM, OAS2, TRIM44, RCN1, MYO18A, SERTAD2, TBC1D8, ELP2, EDEM1, ANKMY2, DAG1, RSAD2, PDK4, STX17, GSTP1, DDHD1, ACSL5, ZCCHC7, ZNF880,
FADS1, MLYCD, AKR1C2, EEF2K, BRPF3, LY75, AMIGO2, PNPLA1, LY75-CD302, NME7, MAP4K5, MRPS24, ITGB3, GBP1, SLC19A2, PRKCB, TTC39B, RRN3P2, PLA1A, SCRN1, CD80, B4GALT5, OSBPL1A, NIT2, LFNG,
CFAP97, SLC25A20, SOWAHC, KCNA3, PHLDA1, MAP3K4, DGAT2, HSDL2, OR1C1, ADPRH, FABP4, OASL, TNIK, RPIA, KCNE1, CD36, PLAC8, KLF4, ST14, GEMIN5, PGM1, CASP7, ANAPC1, LY6E, NCK2,
RUFY3, NRP2, HRH1, ITGAE, ZDHHC9, SH3RF1, DHCR7

Gene list: PMC3052437-mmc2.xls-IL-4 Macrophage-RSG UP-Common Name
Study: PMC3052437
